Organism: Xenopus tropicalis
Source: Alliance of Genome Resources disease annotations
Evidence codes: IEA electronic annotation

Associated genes (2):
- fgf2 (fibroblast growth factor 2): marker via orthology, IEA based on FGF2 (Hsa)
- men1 (menin 1): implicated via orthology, IEA based on MEN1 (Hsa), Men1 (Mmu), Men1 (Rno), Mnn1 (Dme), men1 (Dre)

Disease: multiple endocrine neoplasia type 1
A multiple endocrine neoplasia that has material basis in a mutation in the MEN1 tumor suppressor gene and is characterized by over active endocrine glands frequently involving tumors of the parathyroid glands, the pituitary gland, and the pancreas.
Identifier: DOID:10017
Synonyms: MEA 1; MEA I; MEN 1; MEN1; MEN1-RELATED CONDITION; MEN I
Parent terms: is a autosomal dominant disease; is a multiple endocrine neoplasia
